# ZNF200 (zinc finger protein 200)

Organism: Homo sapiens
Source: ChEA3, ARCHS4 co-expression library
Content: the 300 genes whose expression follows the factor's most closely across public RNA-seq samples

Co-expressed genes (300):
CCDC125, WTIP, CCDC122, GADL1, FAM228B, HTN1, CFAP69, HNRNPA1P54, ACOT11, CA5A, FAM221A, AKR1B15, SHISA9, OLA1P3, FBXO15, INO80C, ZBTB8B, PCDHA4, TPH2, WDPCP, MCF2L2, TMEM212, ZNF670-ZNF695, ASB3, KIR3DX1,
NPFFR1, HELB, TTC7B, MYLK3, CLN5, PKD1L2, C5AR2, SLC14A2, REXO1L1P, INTU, ACBD7, PSPN, ZNF506, RASEF, CYSLTR1, GALR1, AP4S1, SPATA6L, TRIM72, TCAF2, NMNAT1, CYB5R5, FRK, TIGD1, RPS6KA5,
TSLIG3C, TOGARAM2, CCDC169, KCNV1, ZNF793, ADAM32, PCDHB1, CAPS2, IGFL4, LRRC57, ZNF471, ADAMTSL3, RPAP2, KIAA1328, PPP5D1P, ZNF891, ORC4, SLC35E3, CYB5R4, NXNL2, PGBD4, SLFN12L, ZNF774, SCLY, FGF13,
EFCAB12, RILPL2, ZNF556, HCAR1, TLCD2, TCF23, ZNF562, EFCAB3, TCEANC2, ZBTB8A, KIAA2012, METTL21A, BCAS4, TMEM182, PPIAL4G, B4GALNT2, ZNF713, GSTO2, ABCA9, TEX9, NFE2L1, WHAMMP3, STK33, TRIM73, PDE11A,
TMEM192, CCDC30, ALPK1, POTEC, CFAP92, SPTLC3, FSIP2, ZNF519, ODF2L, C2CD3, MTO1, ZNF445, PUS7L, MIPOL1, ZNF8, MPV17L, SULT1B1, ZNF383, EFCAB6, CEP43, OR7D2, ZNF37BP, ASPA, ZNF333, PARP15,
ATP9B, TMC2, LDHAL6CP, ZNF850, HYKK, ATXN3, HTRA4, ASTN2, FBXO48, ZNF70, NUGGC, HINFP, EPPIN, GNB1, KIF6, GTF2IRD2, GANAB, GTF2IP7, MGAT4C, TRAPPC3L, MEIOC, SRD5A1, DMAC2L, SLC22A25, ZNF26,
LRRC74B, XKR9, ZNF716, TTC34, WFDC1, DELEC1, FAM227A, CDC42BPB, CATSPERG, APOL4, ZNF19, GLIPR1L2, TFAP4, MORN3, GEMIN6, HLA-L, CNR2, SLC27A5, CLN3, LHFPL5, DPY19L2P2, GABPB2, ZNF554, ZNF431, ERVW-1,
ZSCAN30, ALG11, EYS, RILPL1, PDZD7, ZNF674, RDH16, OPA3, TPRXL, ZNF37A, MRPS17P1, U2AF2, GPR137C, ZDHHC15, PATE4, PXMP4, ANKS4B, CCDC90B, ZNF665, MAS1, POU5F2, SHC4, KLRD1, ZNF99, KCNE4,
SUCLG2P4, FOXL2NB, CNKSR3, KYNU, TMEM266, ANKLE1, STPG1, SFXN2, F2RL3, ZSWIM1, KCNB1, SLC9A4, SCAND2P, GLB1L3, ZNF675, ATP10B, CFAP54, OR11A1, SLC25A45, SH2D3A, DLEU1, IZUMO2, CA5B, SLC26A8, AGO3,
ABCC9, ZNF557, SLC25A16, ZNF382, CYP27C1, ZNF320, HDLBP, APP, XPNPEP3, MYORG, ADGRD2, CYP46A1, PDE4C, CMSS1, HERC2P8, ZNF829, NLRP12, HTN3, TSPAN10, CCDC144A, HERC2P5, FER1L5, DAPK2, P2RX5-TAX1BP3, DDHD1,
MOGAT3, GRAMD4P3, RAD51D, TRAF7, ALG14, SUZ12P1, NACC1, GYG2P1, HDGF, RDH13, SEPTIN14, RAD23B, IDO2, TCTN1, EPB41L4A, DYNAP, PCBD2, OPRD1, FAM168B, SREBF2, XRCC2, PRPF19, ARF3, ATP1A4, PLEKHD1,
PTGIR, OPHN1, GSG1, NPAP1, PROSER3, ZNF66, SFT2D2, PRR19, PRKCSH, RP1L1, GK5, ZBTB25, CHRNA7, ANKRD20A19P, PAAF1, TMEM213, MYO3B, CYP3A5, SPRYD4, ZNF785, PRDM7, MINK1, RNFT2, HLA-DQA1, KCTD19
